# Insulin receptor substrate-1, PTB

Organism: Homo sapiens
Source: Harmonizome dataset InterPro Predicted Protein Domain Annotations
Set type: protein domain
Association: protein-protein domain associations by sequence similarity to domain signatures
Measurement: association by computational motif search

Genes (14):
- DOK1 (docking protein 1)
- DOK2 (docking protein 2)
- DOK3 (docking protein 3)
- DOK4 (docking protein 4)
- DOK5 (docking protein 5)
- DOK6 (docking protein 6)
- DOK7 (docking protein 7)
- FRS2 (fibroblast growth factor receptor substrate 2)
- FRS3 (fibroblast growth factor receptor substrate 3)
- IRS1 (insulin receptor substrate 1)
- IRS2 (insulin receptor substrate 2)
- IRS4 (insulin receptor substrate 4)
- TLN1 (talin 1)
- TLN2 (talin 2)

Link: https://www.ebi.ac.uk/interpro/entry/IPR002404
